Organism: Homo sapiens
Source: miEAA, NPInter precursor

microRNAs (2):
- hsa-mir-421
- hsa-mir-448

microRNA set: IGHV1OR15-6
